# positive regulation of dopamine receptor signaling pathway

Organism: Rattus norvegicus
Source: Gene Ontology annotations
Aspect: biological process
Evidence codes: IEA electronic annotation; ISO sequence orthology; ISS sequence or structural similarity

Any process that activates or increases the frequency, rate or extent of the dopamine receptor protein signaling pathway. A dopamine receptor signaling pathway is the series of molecular signals generated as a consequence of a dopamine receptor binding to one of its physiological ligands.

Genes annotated directly (4):
- Cav2 (caveolin 2): involved in, ISO; ISS PMID:15569306
- Drd3 (dopamine receptor D3): acts upstream of or within, ISO
- Lrrk2 (leucine-rich repeat kinase 2): involved in, IEA; ISO
- Vps35 (VPS35 retromer complex component): involved in, ISO

Further genes annotated to more specific terms (1):
- Prmt5 (protein arginine methyltransferase 5)

Identifier: GO:0060161
Synonyms: positive regulation of dopamine receptor signalling pathway
Parent terms: is a positive regulation of G protein-coupled receptor signaling pathway; is a regulation of dopamine receptor signaling pathway
Regulates: positively regulates G protein-coupled dopamine receptor signaling pathway
Child terms with annotated genes: positive regulation of adenylate cyclase-inhibiting dopamine receptor signaling pathway (1)
